# regulation of protein catabolic process

Organism: Rattus norvegicus
Source: Gene Ontology annotations
Aspect: biological process
Further genes annotated only to more specific terms: 405
Evidence codes: IEA electronic annotation; IMP mutant phenotype; ISO sequence orthology; ISS sequence or structural similarity; TAS traceable author statement

Any process that modulates the frequency, rate or extent of the chemical reactions and pathways resulting in the breakdown of a protein by the destruction of the native, active configuration, with or without the hydrolysis of peptide bonds.

Genes annotated directly (8):
- Tmem9 (transmembrane protein 9): involved in, ISO
- Zdhhc2 (zDHHC palmitoyltransferase 2): involved in, ISS; IEA; ISO
- Ppp2ca (protein phosphatase 2 catalytic subunit alpha): acts upstream of or within, IMP PMID:19029245
- Faf1 (Fas associated factor 1): involved in, ISS; ISO
- Chek2 (checkpoint kinase 2): involved in, ISO
- Odc1 (ornithine decarboxylase 1): involved in, ISS; IEA; ISO
- Furin (furin (paired basic amino acid cleaving enzyme)): involved in, ISO
- Cast (calpastatin): involved in, TAS PMID:12832042

Genes annotated directly: involved in, IEA; ISO (6):
- Cenatac (centrosomal AT-AC splicing factor)
- Chmp6 (charged multivesicular body protein 6)
- Mdm2 (MDM2 proto-oncogene)
- Sack1d (scaffolding CK1 anchoring protein D)
- Snf8 (SNF8 subunit of ESCRT-II)
- Wdr91 (WD repeat domain 91)

Genes annotated directly: involved in, IEA (6):
- Gba1 (glucosylceramidase beta 1)
- Nedd4 (NEDD4 E3 ubiquitin protein ligase)
- Psmd1 (proteasome 26S subunit, non-ATPase 1)
- Psmd2 (proteasome 26S subunit ubiquitin receptor, non-ATPase 2)
- Psmd3 (proteasome 26S subunit, non-ATPase 3)
- Vps35 (VPS35 retromer complex component)

Genes annotated directly: acts upstream of or within, ISO (5):
Bmal1, Samd9l, Serpinb1a, Ubxn2a, Xpo1

Identifier: GO:0042176
Synonyms: regulation of cellular protein breakdown; regulation of cellular protein catabolic process; regulation of cellular protein catabolism; regulation of cellular protein degradation; regulation of protein breakdown; regulation of protein catabolism
Parent terms: is a regulation of catabolic process; is a regulation of protein metabolic process
Regulates: regulates protein catabolic process
Child terms with annotated genes: regulation of low-density lipoprotein particle receptor catabolic process (7); negative regulation of protein catabolic process (148); positive regulation of protein catabolic process (224); regulation of membrane protein ectodomain proteolysis (25); regulation of elastin catabolic process (1); regulation of proteasomal protein catabolic process (218); regulation of protein catabolic process at presynapse, modulating synaptic transmission (1); regulation of protein catabolic process at postsynapse, modulating synaptic transmission (6); regulation of protein catabolic process in the vacuole (12); regulation of chaperone-mediated autophagy (5); regulation of ubiquitin-dependent protein catabolic process (178)
